Disease: contractures, pterygia, and spondylocarpotarsal fusion syndrome
Species: Mus musculus
Database: Alliance of Genome Resources disease annotations
Description: A syndrome that is characterized by permanently bent fingers, short stature, rocker-bottom or club feet, joints that are bent in a fixed position, union or webbing of the skin between the fingers, and/or webbing of the neck, inside bend of the elbows, back of the knees and armpits.
Identifier: DOID:0080110
Synonyms: Contractures, Pterygia, and Spondylocarpotarsal Fusion Syndromes; Escobar syndrome; EVMPS; familial pterygium syndrome; multiple pterygium syndrome; multiple pterygium syndrome, Escobar type
Parent terms: is a dysostosis; is a syndrome; is a malignant hyperthermia; is a Skin Abnormalities; is a Contracture; is a Multiple Abnormalities
Child terms with annotated genes: contractures, pterygia, and spondylocarpotarsal fusion syndrome 1A (1); contractures, pterygia, and spondylocarpotarsal fusion syndrome 1B (1)
Evidence codes: IEA electronic annotation

Associated genes (2):
- Tpm2 (tropomyosin 2, beta): implicated via orthology, IEA based on TPM2 (Hsa)
- Chrng (cholinergic receptor, nicotinic, gamma polypeptide): implicated via orthology, IEA based on CHRNG (Hsa)

Further genes annotated to more specific terms (1):
Myh3
